microRNA set: mitogen-activated protein kinase kinase binding
Species: Homo sapiens
Database: miEAA, miRPathDB GO Molecular function mature

microRNAs (2):
hsa-miR-199a-5p hsa-miR-491-5p
